Organism: Homo sapiens
Source: Harmonizome dataset GeneSigDB Published Gene Signatures
Set type: PubMedID
Association: gene-PubMedID associations by PubMedID of publication reporting gene signature
Measurement: association by data aggregation

Genes (25):
AGT B3GNT1 CCL21 CD70 CPD CSF3R CTSG CYFIP2 DEFB1 DHCR7 FZD9 GOLGA8A HYOU1 IGSF1 ITGB2 ITIH3 LRPAP1 MT1B MT1H MT1X ORM1 P2RX1 PTPRZ1 RPS4Y1 SCD

Gene list: 16458935-Table3
Study: PMID:16458935
Link: http://genesigdb.org/genesigdb/signaturedetail.jsp?signatureId=16458935-Table3
